Organism: Gallus gallus
Source: Gene Ontology annotations
Aspect: biological process
Evidence codes: IEA electronic annotation

Genes annotated directly (1):
- HCRTR2 (hypocretin receptor 2): involved in, IEA

GO term: regulation of circadian sleep/wake cycle, wakefulness
Any process that modulates the rate, frequency, or extent of the wakeful phase of the circadian sleep/wake cycle. The wakeful phase is the part of the circadian sleep/wake cycle where the organism is not asleep.
Identifier: GO:0010840
Parent terms: is a regulation of circadian sleep/wake cycle
Regulates: regulates circadian sleep/wake cycle, wakefulness
